# TORC2 complex

Organism: Caenorhabditis elegans
Source: Gene Ontology annotations
Aspect: cellular component
Evidence codes: IBA biological aspect of ancestor; IEA electronic annotation; IPI physical interaction; ISS sequence or structural similarity

A protein complex that contains at least TOR (target of rapamycin) and Rictor (rapamycin-insensitive companion of TOR), or orthologs of, in complex with other signaling components. Mediates the phosphorylation and activation of PKB (also called AKT). In Saccharomyces, the complex contains Avo1p, Avo2p, Tsc11p, Lst8p, Bit61p, Slm1p, Slm2p, and Tor2p.

Genes annotated directly (4):
- let-363 (Target of rapamycin homolog): part of, IPI with rict-1 (part of ray precursor cell) PMID:21952218; IBA
- mlst-8 (Target of rapamycin complex subunit lst8): part of, IEA; ISS; IBA
- rict-1 (RICTOR_N domain-containing protein;Rapamycin-insensitive companion of mTOR domain-containing protein): part of, IEA; ISS; IBA
- sinh-1 (Stress-activated map kinase-interacting protein 1 homolog): part of, IEA; IBA

Identifier: GO:0031932
Synonyms: rapamycin and nutrient-insensitive TOR complex; TOR complex 2; TORC 2 complex; TORC2
Parent terms: is a TOR complex
